ABHD5 (Homo sapiens): relations recorded in curated interaction databases

ABHD5 interacts with ATG16L1 (BioGRID) [PMID 29634390]; CCR1 (BioGRID) [PMID 33961781]; CERCAM (IntAct/BioGRID) [PMID 32296183]; CLCN4 (IntAct) [PMID 32296183]; COQ8A (IntAct/BioGRID) [PMID 32296183]; DGAT2L6 (IntAct/BioGRID) [PMID 32296183]; GAD2 (IntAct/BioGRID) [PMID 32296183]; GET1 (IntAct/BioGRID) [PMID 32296183]; GRIA4 (IntAct/BioGRID) [PMID 32296183]; H2AC4 (IntAct/BioGRID) [PMID 30021884]; H2AC8 (IntAct/BioGRID) [PMID 30021884]; HMOX2 (IntAct/BioGRID) [PMID 28514442]; KDM4A (IntAct/BioGRID) [PMID 28514442]; MIEF1 (IntAct/BioGRID) [PMID 32296183]; NRAS (IntAct/BioGRID) [PMID 28514442, 33961781]; PCNX2 (IntAct/BioGRID) [PMID 32296183]; PLIN1 (BioGRID/HPRD) [PMID 15136565, 17189257, 19717842, 21757733]; PLIN2 (IntAct/BioGRID/HPRD) [PMID 15136565, 32296183]; PLIN3 (IntAct/BioGRID) [PMID 32296183]; PLIN5 (IntAct) [PMID 32296183]; PNPLA2 (BioGRID) [PMID 17189257, 23297223]; RBFA (IntAct/BioGRID) [PMID 32296183]; RNF24 (IntAct/BioGRID) [PMID 32296183]; RUSC1 (IntAct/BioGRID) [PMID 32296183]; SARAF (IntAct/BioGRID) [PMID 28514442, 33961781].
ABHD5 interacts with SH3GLB1 (IntAct/BioGRID) [PMID 32296183]; SKAP2 (IntAct/BioGRID) [PMID 28514442, 33961781]; SLC44A3 (IntAct/BioGRID) [PMID 32296183]; SNRK (IntAct/BioGRID) [PMID 28514442]; TMEM14B (IntAct/BioGRID) [PMID 32296183]; TMEM31 (BioGRID) [PMID 32296183]; TMEM38B (IntAct/BioGRID) [PMID 28514442, 33961781]; TPD52L2 (IntAct/BioGRID) [PMID 32296183]; TRIM59 (IntAct/BioGRID) [PMID 28514442, 32867817, 33961781]; TRIM67 (BioGRID) [PMID 36215168]; ZCCHC12 (IntAct/BioGRID) [PMID 32296183]; ZPR1 (IntAct/BioGRID) [PMID 28514442, 33961781].